# negative regulation of aggrephagy

Organism: Macaca mulatta
Source: Gene Ontology annotations
Aspect: biological process
Evidence codes: IEA electronic annotation

Any process that stops, prevents or reduces the frequency, rate or extent of aggrephagy.

Genes annotated directly (2):
- HDAC6 (histone deacetylase 6): involved in, IEA
- LYPLA1 (lysophospholipase 1): involved in, IEA

Identifier: GO:1905336
Synonyms: down regulation of aggrephagy; down-regulation of aggrephagy; downregulation of aggrephagy
Parent terms: is a negative regulation of macroautophagy; is a regulation of aggrephagy
Regulates: negatively regulates aggrephagy
